microRNA set: immune response-activating cell surface receptor signaling pathway (GO:0002429)
Species: Homo sapiens
Database: miEAA, GO Annotations indirect mature

microRNAs (70):
hsa-let-7b-5p hsa-let-7c-5p hsa-miR-103a-2-5p hsa-miR-106b-5p hsa-miR-1226-3p hsa-miR-1273h-5p hsa-miR-129-1-3p hsa-miR-129-2-3p hsa-miR-140-3p hsa-miR-141-5p hsa-miR-149-3p hsa-miR-16-5p hsa-miR-17-5p hsa-miR-1827 hsa-miR-1910-3p hsa-miR-193b-3p hsa-miR-20a-5p hsa-miR-20b-5p hsa-miR-218-5p hsa-miR-222-3p hsa-miR-2467-3p hsa-miR-30b-3p hsa-miR-3151-3p hsa-miR-3160-3p hsa-miR-3192-3p
hsa-miR-3192-5p hsa-miR-331-3p hsa-miR-34a-5p hsa-miR-3612 hsa-miR-3689a-3p hsa-miR-3689b-3p hsa-miR-3689c hsa-miR-3692-3p hsa-miR-377-5p hsa-miR-378a-5p hsa-miR-3977 hsa-miR-4257 hsa-miR-4487 hsa-miR-455-3p hsa-miR-4728-5p hsa-miR-484 hsa-miR-490-3p hsa-miR-5088-5p hsa-miR-519d-3p hsa-miR-558 hsa-miR-6086 hsa-miR-615-3p hsa-miR-6499-3p hsa-miR-650 hsa-miR-6511a-5p
hsa-miR-6516-5p hsa-miR-6779-5p hsa-miR-6780a-5p hsa-miR-6785-5p hsa-miR-6798-5p hsa-miR-6799-5p hsa-miR-6805-5p hsa-miR-6815-3p hsa-miR-6846-5p hsa-miR-6848-5p hsa-miR-6856-3p hsa-miR-6883-5p hsa-miR-6886-3p hsa-miR-7106-5p hsa-miR-744-5p hsa-miR-760 hsa-miR-7851-3p hsa-miR-92a-3p hsa-miR-92b-3p hsa-miR-93-5p
